GO term: oocyte differentiation
Species: Homo sapiens
Database: Gene Ontology annotations
Description: The process in which a relatively unspecialized immature germ cell acquires the specialized features of a mature female gamete.
Identifier: GO:0009994
Synonyms: oocyte cell differentiation
Parent terms: is a developmental process involved in reproduction; is a cell differentiation; part of oogenesis
Child terms with annotated genes: oocyte development (38)
Aspect: biological process
Evidence codes: IEP expression pattern; ISS sequence or structural similarity

Genes annotated directly (3):
- NPM2 (nucleophosmin/nucleoplasmin 2): involved in, IEP PMID:12714744
- SOHLH1 (spermatogenesis and oogenesis specific basic helix-loop-helix 1): involved in, ISS
- SOHLH2 (spermatogenesis and oogenesis specific basic helix-loop-helix 2): involved in, ISS

Further genes annotated to more specific terms (38):
- RXFP2 (relaxin family peptide receptor 2)
- MEIOC (meiosis specific with coiled-coil domain)
- NPR2 (natriuretic peptide receptor 2)
- PDE3A (phosphodiesterase 3A)
- FOXL2 (forkhead box L2)
- WASHC5 (WASH complex subunit 5)
- KMT2D (lysine methyltransferase 2D)
- RAB24 (RAB24, member RAS oncogene family)
- TDRD1 (tudor domain containing 1)
- YTHDC2 (YTH N6-methyladenosine RNA binding protein C2)
- CCNB1 (cyclin B1)
- YBX2 (Y-box binding protein 2)
- PABPC4L (poly(A) binding protein cytoplasmic 4 like)
- PLD6 (phospholipase D family member 6)
- ZGLP1 (zinc finger GATA like protein 1)
- TDRD7 (tudor domain containing 7)
- TDRKH (tudor and KH domain containing)
- ZAR1L (zygote arrest 1 like)
- TDRD5 (tudor domain containing 5)
- DCAF13 (DDB1 and CUL4 associated factor 13)
- NPPC (natriuretic peptide C)
- LSM14B (LSM family member 14B)
- TUBB8 (tubulin beta 8 class VIII)
- ZP3 (zona pellucida glycoprotein 3)
- EDN1 (endothelin 1)
- MOS (MOS proto-oncogene, serine/threonine kinase)
- TUT7 (terminal uridylyl transferase 7)
- OOSP2 (oocyte secreted protein 2)
- IL12B (interleukin 12B)
- ZAR1 (zygote arrest 1)
- PABPC1L (poly(A) binding protein cytoplasmic 1 like)
- EDNRA (endothelin receptor type A)
- TDRD6 (tudor domain containing 6)
- TUT4 (terminal uridylyl transferase 4)
- ANG (angiogenin)
- FIGLA (folliculogenesis specific bHLH transcription factor)
- YTHDF2 (YTH N6-methyladenosine RNA binding protein F2)
- EREG (epiregulin)
